Disease: Shock
Species: Rattus norvegicus
Database: Rat Genome Database disease ontology annotations
Description: A pathological condition manifested by failure to perfuse or oxygenate vital organs.
Identifier: DOID:9002549
Synonyms: Circulatory Collapse; Circulatory Failure; Hypovolemic Shock
Parent terms: is a Pathologic Processes
Child terms with annotated genes: Systemic Inflammatory Response Syndrome (385); Traumatic Shock (3); Hemorrhagic Shock (59); Multiple Organ Failure (28); Cardiogenic Shock (8)
Further genes annotated only to more specific terms: 403
Evidence codes: IDA direct assay; IEP expression pattern; IMP mutant phenotype; ISO sequence orthology

Genes annotated directly (7):
- Avp (arginine vasopressin): ISO from CTD PMID:10570779
- Cd40lg (CD40 ligand): ISO PMID:20490890
- Itgb3 (integrin subunit beta 3): ISO from ClinVar PMID:16199547
- Mapk1 (mitogen activated protein kinase 1): treatment, IDA PMID:29110153
- Mapk3 (mitogen activated protein kinase 3): treatment, IDA PMID:29110153
- Tnf (tumor necrosis factor): treatment, IEP PMID:2040364; IEP PMID:7537468
- Xdh (xanthine dehydrogenase): treatment, IMP PMID:1662198
